# ZNF682 (zinc finger protein 682)

Organism: Homo sapiens
Source: ChEA3 tissue library, skin
Content: genes co-expressed with the factor in samples of this tissue

Co-expressed genes (300):
RP11-1281K21.3, NANOG, ZNF850, ZNF714, ZNF90, ZNF738, RP11-244N20.7, ELOCP32, ZNF626, AC100821.1, ZNF121, LL0XNC01-116E7.1, N4BP2, ARGLU1, HNRNPH1, SCAI, ZNF681, TCERG1, ZNF525, DCP2, CCT6A3P, E2F5, FAM204A, ZNF431, HELLS,
SP4, ZNF253, TAF9P3, GLB1L3, ZNF101, ZNF418, ZFP14, ZNF724, KDM2B, WNK3, PPM1B, DRAXIN, BKGD, ZNF43, PTBP2, ATCAY, MBTD1, JAKMIP2, ZIK1, MYSM1, TUBB4BP2, CTC-448F2.6, ATF7IP2, MTHFD2L, TPTEP1,
CPSF6, POLG2, CRLF3, KHDC4, ZNF708, SRGAP2C, SLC24A2, PANK1, CHST6, CTDSPL2, ZNF107, JARID2, AC007016.3, TUNAR, PNISR, ADGRV1, RP11-241F15.10, NAP1L2, SNRPCP16, LRIG2, ZNF486, ZNF273, DCAF16, AK7, LUC7L3,
RCOR3, ZRANB3, CBR4, MED12L, TRA2A, RBM26, TIA1, PIWIL2, ZRANB2, REST, RBM12B, USP32P2, EIF4E, VASH2, CECR2, MDM4, SUDS3, LINC02210, PIPOX, HESX1, ABHD12B, CARNMT1, EEF1AKMT2, PPP1R12A, OCLN,
P2RY1, RNF125, ABHD18, ZNF677, CTD-2540L5.9, PCMTD1P3, MRPL42, SMARCAD1, ZNF678, LSM8, ZNF224, LARP7, G2E3, ZNF430, SUMO1, RIMKLB, CLIP4, GPR63, MTMR9, FAM221A, RP11-313J2.1, CHD7, SS18L1, KATNBL1, ZNF154,
ADCY2, PIAS2, TMX1, RAB21, JADE1, PIF1, GMCL1, SYCP2L, PRDM14, SALL4, RIMKLA, CNTD1, CCDC14, RORB, PCDHA9, ZNF138, ATF7IP, GULP1, FLVCR1, AKAP5, C1orf56, ZBTB25, ARFGEF1, ZNF788P, CALN1,
NR5A2, ZNF8, EAF1, TRIM24, PPP4R3A, ALG13, CARD8, CLDN16, PCMTD1, FAR2P2, SRGAP2B, ZNF462, ZNF519, CTD-2287O16.1, TVP23C, RP5-1155K23.4, STRBP, DNAJB6, RP11-746P2.6, FBXO22, PTGR2, KLRA1P, C2orf69, ZNG1A, ZNF813,
ZC2HC1A, NAP1L3, MIER3, PCDHA10, CTC-559E9.9, RBM39, TRIM71, ARID4B, POLI, RP11-753C18.8, CXADR, ACVR2B, RP11-480G7.2, ADGRG2, CREBZF, OR6E1P, PTMA, HNRNPR, MATR3, FBXW7, B3GAT1, SIAH1, MPIG6B, ATAD2B, ZNF662,
STXBP3, CH507-9B2.9, AC124312.1, PCDHB11, TFAP2C, ZNF772, GTF2H2, CDC37L1, ZNF814, RP11-15J10.8, TEX15, PIM2, DZANK1, POU2F1, CNTNAP3B, TRIM6, PSMG4, ZNF826P, BMPR1A, FUT9, NHLRC2, SENP7, TTC19, TSNAX, N4BP2L2,
YTHDC2, CHORDC1, SPAG16, ZFAND6, GNG4, TFDP2, MDN1, COIL, CA13, CACNG8, ZNF483, LIN28A, RP11-15H7.2, LSM11, DPPA4, PPIL3, CNOT7, KCTD3, TMEM128, ZNF675, CEP43, PSIP1, FAM161A, RP11-477E3.2, TERF1,
ZDHHC21, BRWD3, MRPL9P1, FAM124A, MAP4K5, ZNF680, YIPF6, RAB33B, RBM25, NACA4P, GCA, NADK2, STYX, INSYN2A, ZNF383, SLC71A3P, HMGN3, WTAP, NAA16, PRPF38B, RPL23, MRFAP1L1, CNTNAP2, ZC3H11A, ZBTB18,
TMEM170A, SEH1L, TPP2, LRAT, PWWP2A, CACNB2, ZNF589, SMIM8, ESCO1, ANKRD46, ZNF141, ARHGAP12, PCDH11X, GABRB3, ZNF891, ZNF92, KLB, KIF21A, ATP6V0A2, OARD1, RABGAP1L, ZNF730, TRIT1, C1DP4, UBE2B
